CTD Gene-Chemical Interactions
Organism: Homo sapiens
Source: Harmonizome
Chemical-gene interactions curated from literature

ALB, DHRS3 (Acetohexamide; An N-sulfonylurea that is urea in which a hydrogen attached to one of the nitrogens is replaced by a p-acetylphenylsulfonyl group, while a hydrogen attached to the other nitrogen is replaced by a cyclohexyl group. (Chemical Entities of Biological Interest Ontology, CHEBI_28052))
ESR2 (liquiritigenin; A dihydroxyflavanone compound having the two hydroxy substituents at the 4'- and 7-positions. Isolated from the root of Glycyrrhizae uralensis, it is a selective agonist for oestrogen receptor beta. (Chemical Entities of Biological Interest Ontology, CHEBI_28777))
ESR1 (Stearates)
AKT1 (NVP-BKM120)
AIFM1, CASP3, CASP8, CASP9 (neoxanthin; An epoxycarotenoid that is 6,7-didehydro-5,5',6,6'-tetrahydro-5',6'-epoxy-beta,beta-carotene which is substituted by hydroxy groups at the 3, 3', and 5 positions. (Chemical Entities of Biological Interest Ontology, CHEBI_25501))
ESR1 (4-hydroxyazobenzene; An azobenzene that has formula C12H10N2O. (Chemical Entities of Biological Interest Ontology, CHEBI_82475))
CASP3, CASP7, CPT1A, KCNH2, SLC22A5 (dronedarone)
CAT (taraxerone; A scalarane sesterterpenoid that has formula C30H48O. (Chemical Entities of Biological Interest Ontology, CHEBI_67826))
HMGCR, PTGIR, RAP2A, RAP2B (mevalonolactone)
CYP11B1, CYP11B2 (18-hydroxydeoxycorticosterone)
LRP1, MAPK1, MAPK3, MAPK8, TNF (p-hydroxycinnamaldehyde)
ABCB11, ABCC2 (midecamycin)
ACHE, BCHE, ESR1, PGR (oxamyl; A carbamate ester that has formula C7H13N3O3S. (Chemical Entities of Biological Interest Ontology, CHEBI_38539))
THBS1 (axitinib)
CAT (eremanthin; A sesquiterpene lactone that has formula C15H18O2. (Chemical Entities of Biological Interest Ontology, CHEBI_4815))
IGF1R, MAPK1, MAPK3 (PQ 401)
PTGS1 (flosulide)
AKT1, JUN, MAPK1, MAPK3, PARP1, THY1 (betadex)
NFE2L2 (arecaidine esters)
CYP2C19, CYP3A4 (madecassoside; A triterpenoid saponin that is a trisaccharide derivative of madecassic acid. Isolated from Centella asiatica, it exhibits anti-inflammatory, antioxidant and antirheumatic activities. (Chemical Entities of Biological Interest Ontology, CHEBI_66651))
NR1I2 (fluvalinate; An organofluorine acaricide that has formula C26H22ClF3N2O3. (Chemical Entities of Biological Interest Ontology, CHEBI_5135))
REN (Isoxsuprine)
BCHE (propionylthiocholine)
MAPK1, MAPK3 (AG 127)
IDO1 (Neopterin; A member of the neopterins that has formula C9H11N5O4. (Chemical Entities of Biological Interest Ontology, CHEBI_28670))
ACHE (azamethiphos; An organochlorine acaricide that has formula C9H10ClN2O5PS. (Chemical Entities of Biological Interest Ontology, CHEBI_38578))
ARG1 (trypanothione; A glutathione derivative that has formula C27H49N9O10S2. (Chemical Entities of Biological Interest Ontology, CHEBI_17842))
EDN1, NOS2 (iodixanol)
HIF1A, HMOX1, SLC40A1, SOD2 (3,4-dihydroxybenzoate; A dihydroxybenzoate having the two hydroxy groups located at the 3- and 4-positions. (Chemical Entities of Biological Interest Ontology, CHEBI_36241))
MAOA (CX157)
